Organism: Drosophila melanogaster
Source: Gene Ontology annotations
Aspect: biological process
Evidence codes: IEA electronic annotation

Genes annotated directly (1):
- hiw (highwire): involved in, IEA

Further genes annotated to more specific terms (14):
- Srpk79D (Serine-arginine protein kinase at 79D)
- Nlg2 (Neuroligin 2)
- CASK (CASK)
- Aplip1 (APPL-interacting protein 1)
- wnd (wallenda)
- Nrx-1 (Neurexin 1)
- spas (spastin)
- p38b (p38b MAP kinase)
- Tip60 (Tat interactive protein 60kDa)
- Ten-a (Tenascin accessory)
- Ten-m (Tenascin major)
- Spn (Spinophilin)
- mir-34 (mir-34 stem loop)
- Lrrk (Leucine-rich repeat kinase)

GO term: regulation of presynapse organization
Any process that modulates the physical form of a presynapse.
Identifier: GO:0099174
Synonyms: regulation of presynapse organisation; regulation of presynapse structure
Parent terms: is a regulation of synapse organization
Regulates: regulates presynapse organization
Child terms with annotated genes: regulation of presynapse assembly (2); regulation of terminal button organization (13)
